Organism: Homo sapiens
Source: Gene Ontology annotations
Aspect: biological process
Evidence codes: IDA direct assay; IEA electronic annotation; IMP mutant phenotype; ISS sequence or structural similarity

Genes annotated directly (13):
- ACKR3 (atypical chemokine receptor 3): involved in, IMP PMID:20388803
- BCL2L1 (BCL2 like 1): involved in, IDA PMID:16608847
- CCAR2 (cell cycle and apoptosis regulator 2): involved in, IMP PMID:23352644
- CDKN2D (cyclin dependent kinase inhibitor 2D): involved in, IMP PMID:15750620
- CLU (clusterin): involved in, IMP PMID:16113678
- CXCL12 (C-X-C motif chemokine ligand 12): involved in, IDA PMID:20388803
- DDIAS (DNA damage induced apoptosis suppressor): involved in, IMP PMID:24214091; IEA
- SFRP2 (secreted frizzled related protein 2): involved in, ISS
- SNAI1 (snail family transcriptional repressor 1): involved in, IMP PMID:15314165; IEA
- SNAI2 (snail family transcriptional repressor 2): involved in, IMP PMID:15314165; IEA
- TMEM161A (transmembrane protein 161A): involved in, IMP PMID:16551573
- TPT1 (tumor protein, translationally-controlled 1): acts upstream of or within, IMP PMID:11598139
- TRIM32 (tripartite motif containing 32): involved in, IDA PMID:18632609

Further genes annotated to more specific terms (15):
MUC1, CD74, ZNF385A, KDM1A, BCL2L12, TRIAP1, TAF9, CD44, ING2, ATAD5, MIF, TAF9B, MARCHF7, SIRT1, BCL2

GO term: negative regulation of intrinsic apoptotic signaling pathway in response to DNA damage
Any process that stops, prevents or reduces the frequency, rate or extent of intrinsic apoptotic signaling pathway in response to DNA damage.
Identifier: GO:1902230
Synonyms: down regulation of intrinsic apoptotic signaling pathway in response to DNA damage; down-regulation of intrinsic apoptotic signaling pathway in response to DNA damage; downregulation of intrinsic apoptotic signaling pathway in response to DNA damage
Parent terms: is a regulation of intrinsic apoptotic signaling pathway in response to DNA damage; is a negative regulation of intrinsic apoptotic signaling pathway
Regulates: negatively regulates intrinsic apoptotic signaling pathway in response to DNA damage
Child terms with annotated genes: negative regulation of intrinsic apoptotic signaling pathway in response to DNA damage by p53 class mediator (15)
